Organism: Homo sapiens
Source: Harmonizome dataset HPO Gene-Disease Associations
Set type: phenotype
Association: gene-phenotype associations by mapping disease genes to disease phenotypes
Measurement: association by data aggregation

Genes (314):
ABCD3, ACTB, ACTG2, ALX1, ALX3, AMER1, ANKRD11, ANOS1, ARHGAP31, ARID1A, ARID1B, ASXL1, ATR, B3GALNT2, B3GALT6, B3GAT3, B3GLCT, B3GNT1, B9D1, B9D2, BCOR, BCR, BMP4, BMPER, BPNT2,
BRAF, BRCA2, BRIP1, BUB1, BUB1B, BUB3, C2CD3, CC2D2A, CCDC22, CD96, CDC6, CDH1, CDT1, CEP290, CEP57, CHD7, CHL1, CHN1, CHRNA1, CHRND, CHRNG, CHST14, CHSY1, CILK1, CNTN4,
COL11A1, COL11A2, COL2A1, COL4A1, COLEC11, CPLANE1, CRBN, CRKL, CRPPA, CTCF, DDX59, DHCR24, DHCR7, DHODH, DLL3, DOK7, DUSP6, EARS2, EFNB1, EFTUD2, EIF4A3, EPG5, EPHX1, ERCC4, ESCO2,
EYA1, FAM111A, FAM20C, FANCA, FANCB, FANCC, FANCD2, FANCE, FANCF, FANCG, FANCI, FANCL, FANCM, FEZF1, FGD1, FGF17, FGF20, FGF8, FGFR1, FGFR2, FGFR3, FKBP14, FKRP, FKTN, FLII,
FLNA, FLNB, FLRT3, FNBP4, FOXC2, FOXE1, FRAS1, FREM2, FTO, G6PC3, GATA1, GDF3, GDF6, GJA1, GJB2, GLI2, GLI3, GMPPB, GNAI3, GNPTAB, GNPTG, GPC3, GPC4, GRHL3, GRIP1,
HDAC8, HES7, HESX1, HOXA2, HOXD13, HS6ST1, HSPG2, HYAL1, HYLS1, IGBP1, IL17RD, IRF6, ITGA8, KANSL1, KAT6B, KCNJ2, KCNK9, KDM6A, KIF7, KIFBP, KISS1R, KLHL41, KMT2D, KRAS, LARGE1,
LBR, LETM1, LFNG, LIG4, LMNA, LMX1B, MAP2K1, MAP2K2, MAPK1, MASP1, MBTPS2, MED12, MEGF10, MEIS2, MEOX1, MESP2, MID1, MKKS, MKS1, MSX1, MSX2, NBN, NEB, NECTIN1, NELFA,
NIPBL, NOTCH2, NSD2, NSDHL, NSMF, NSUN2, OFD1, ORC1, ORC4, ORC6, OTX2, PALB2, PAX3, PDE6D, PEX5, PEX7, PGAP3, PGM1, PHF8, PHGDH, PIEZO2, PIGL, PIGV, PLCB4, POLR1C,
POLR1D, POMGNT1, POMGNT2, POMK, POMT1, POMT2, PORCN, PQBP1, PRDM5, PROK2, PROKR2, PRRX1, PSAT1, PTCH1, PTCH2, PTDSS1, PTPN11, RAB40AL, RAD21, RAD51C, RAI1, RAPSN, RB1, RBM10, RBM8A,
RECQL4, RET, RIPK4, RNU4ATAC, RPGRIP1, RPGRIP1L, RPL11, RPL15, RPL26, RPL35A, RPL5, RPS10, RPS17, RPS19, RPS24, RPS26, RPS29, RPS7, RUNX2, RXYLT1, SATB2, SCARF2, SEC23A, SEMA3A, SEMA3E,
SEPTIN9, SF3B4, SH2B1, SHH, SIX1, SIX3, SIX5, SLC26A2, SLC35D1, SLX4, SMAD3, SMAD4, SMARCA4, SMARCB1, SMARCE1, SMC1A, SMC3, SMOC1, SMS, SOX10, SOX11, SOX2, SOX3, SOX9, SPECC1L,
SPRY4, STAC3, STAMBP, STAT3, SUFU, SUMO1, TACR3, TBX1, TBX15, TBX22, TBX4, TBX6, TCOF1, TCTN2, TCTN3, TFAP2A, TGFBR1, TGFBR2, TGIF1, TMCO1, TMEM216, TMEM231, TMEM67, TP63, TRPV4,
TWIST1, UBB, VAX1, WASHC5, WDPCP, WDR11, WNT3, WNT7A, XYLT1, YAP1, ZEB2, ZMPSTE24, ZNF469, ZSWIM6

Gene set: cleft palate
An orofacial cleft characterized by a fissure of the soft and/or hard palate, due to faulty fusion of the two plates of the skull that form the hard palate. (Human Disease Ontology, DOID_674)
Link: http://compbio.charite.de/hpoweb/showterm?id=HP:0000175
